Organism: Drosophila melanogaster
Source: Gene Ontology annotations
Aspect: cellular component
Evidence codes: ISS sequence or structural similarity; NAS non-traceable author statement

Genes annotated directly (2):
- CG14562 (uncharacterized protein): part of, NAS PMID:17156100; ISS PMID:17156100
- p (pink): part of, NAS PMID:17156100; ISS PMID:17156100

GO term: BLOC-2 complex
A protein complex required for the biogenesis of specialized organelles of the endosomal-lysosomal system, such as melanosomes and platelet dense granules. The human complex contains the Hps3, Hps5, and Hps6 proteins; the mouse complex contains ru2 and ru.
Identifier: GO:0031084
Parent terms: is a BLOC complex
